Organism: Homo sapiens
Source: Human Phenotype Ontology gene annotations

Genes with this phenotype in their diseases (2):
- RAG1 (recombination activating 1): severe combined immunodeficiency, autosomal recessive, T cell-negative, B cell-negative, NK cell-positive (OMIM:601457)
- RAG2 (recombination activating 2): severe combined immunodeficiency, autosomal recessive, T cell-negative, B cell-negative, NK cell-positive (OMIM:601457)

Phenotype: Purulent rhinitis
Chronic rhinitis accompanied by pus formation.
Identifier: HP:0040334
Parent terms: is a Chronic rhinitis
